Organism: Homo sapiens
Source: miEAA, GO Annotations indirect mature

microRNAs (20):
hsa-miR-4328 hsa-miR-548p hsa-miR-513a-5p hsa-miR-27a-3p hsa-miR-6509-5p hsa-miR-449b-5p hsa-miR-27b-3p hsa-miR-34a-5p hsa-miR-34c-5p hsa-miR-1468-3p hsa-miR-545-3p hsa-miR-1253 hsa-miR-335-5p hsa-miR-580-3p hsa-miR-183-5p hsa-miR-449a hsa-miR-3120-3p hsa-miR-548au-3p hsa-miR-15a-5p hsa-miR-6770-5p

microRNA set: phosphatidylethanolamine metabolic process (GO:0046337)
